GO term: histone H3K9me2/H3K9me3 demethylase activity
Species: Sus scrofa
Database: Gene Ontology annotations
Description: Catalysis of the removal of a methyl group from a tri or a dimethyl-lysine residue at position 9 of the histone H3 protein. This is a dioxygenase reaction that is dependent on Fe(II) and 2-oxoglutarate.
Identifier: GO:0140684
Synonyms: histone H3-tri/dimethyl-lysine-9 demethylase activity
Parent terms: is a 2-oxoglutarate-dependent dioxygenase activity; is a histone H3K9 demethylase activity
Aspect: molecular function
Evidence codes: IEA electronic annotation

Genes annotated directly: enables, IEA (8):
- A0A287A468
- A0A287AC28
- A0A8W4FPJ7
- I3LDQ8
- KDM1A (lysine demethylase 1A)
- KDM4A (lysine demethylase 4A)
- KDM4B (lysine demethylase 4B)
- KDM4C (lysine demethylase 4C)
